Organism: Homo sapiens
Source: Human Phenotype Ontology gene annotations

Genes with this phenotype in their diseases (31):
- DOCK8 (dedicator of cytokinesis 8): Combined immunodeficiency due to DOCK8 deficiency (ORPHA:217390, very frequent)
- TMC6 (transmembrane channel like 6): Inherited epidermodysplasia verruciformis (ORPHA:302, very frequent); epidermodysplasia verruciformis, susceptibility to, 1 (OMIM:226400)
- CD79B (CD79b molecule): Autosomal non-syndromic agammaglobulinemia (ORPHA:33110, occasional)
- SASH3 (SAM and SH3 domain containing 3): immunodeficiency 102 (OMIM:301082, 3/4)
- IL7 (interleukin 7): immunodeficiency 130 with HPV-related verrucosis (OMIM:618309); Inherited epidermodysplasia verruciformis (ORPHA:302, very frequent)
- CD79A (CD79a molecule): Autosomal non-syndromic agammaglobulinemia (ORPHA:33110, occasional)
- ATP2A2 (ATPase sarcoplasmic/endoplasmic reticulum Ca2+ transporting 2): Acrokeratosis verruciformis of Hopf (ORPHA:79151, frequent)
- CXCR4 (C-X-C motif chemokine receptor 4): WHIM syndrome 1 (OMIM:193670); WHIM syndrome (ORPHA:51636, frequent)
- CD28 (CD28 molecule): immunodeficiency 123 with HPV-related verrucosis (OMIM:620901, 2/2)
- IGLL1 (immunoglobulin lambda like polypeptide 1): Autosomal non-syndromic agammaglobulinemia (ORPHA:33110, occasional)
- POLD1 (DNA polymerase delta 1, catalytic subunit): immunodeficiency 120 (OMIM:620836, 1/1)
- SEC61A1 (SEC61 translocon subunit alpha 1): severe congenital neutropenia 11 (OMIM:620674, 1/1)
- ITPR3 (inositol 1,4,5-trisphosphate receptor type 3): immunodeficiency 133 (OMIM:621254, 1/1)
- PIK3CD (phosphatidylinositol-4,5-bisphosphate 3-kinase catalytic subunit delta): Activated PI3K-delta syndrome 1 (ORPHA:693661, occasional); Autosomal non-syndromic agammaglobulinemia (ORPHA:33110, occasional)
- IGHM (immunoglobulin heavy constant mu): Autosomal non-syndromic agammaglobulinemia (ORPHA:33110, occasional)
- BLNK (B cell linker): Autosomal non-syndromic agammaglobulinemia (ORPHA:33110, occasional)
- TCF3 (transcription factor 3): Autosomal non-syndromic agammaglobulinemia (ORPHA:33110, occasional)
- FCN3 (ficolin 3): immunodeficiency due to ficolin3 deficiency (OMIM:613860)
- ECM1 (extracellular matrix protein 1): Lipoid proteinosis (ORPHA:530, frequent)
- LRRC8A (leucine rich repeat containing 8 VRAC subunit A): Autosomal non-syndromic agammaglobulinemia (ORPHA:33110, occasional)
- DCLRE1C (DNA cross-link repair 1C): T-B-NK+ severe combined immunodeficiency due to DCLRE1C deficiency (ORPHA:275, frequent)
- CIB1 (calcium and integrin binding 1): epidermodysplasia verruciformis, susceptibility to, 3 (OMIM:618267, 24/24); Inherited epidermodysplasia verruciformis (ORPHA:302, very frequent)
- STK4 (serine/threonine kinase 4): combined immunodeficiency due to STK4 deficiency (OMIM:614868, 3/3)
- PIK3R1 (phosphoinositide-3-kinase regulatory subunit 1): Autosomal non-syndromic agammaglobulinemia (ORPHA:33110, occasional)
- SPI1 (Spi-1 proto-oncogene): Autosomal non-syndromic agammaglobulinemia (ORPHA:33110, occasional)
- IVNS1ABP (influenza virus NS1A binding protein): immunodeficiency 70 (OMIM:618969)
- CARMIL2 (capping protein regulator and myosin 1 linker 2): severe combined immunodeficiency due to CARMIL2 deficiency (OMIM:618131, 8/15)
- TMC8 (transmembrane channel like 8): Inherited epidermodysplasia verruciformis (ORPHA:302, very frequent)
- RNF31 (ring finger protein 31): immunodeficiency 115 with autoinflammation (OMIM:620632, 1/2)
- GATA2 (GATA binding protein 2): deafness-lymphedema-leukemia syndrome (OMIM:614038, 4/14)
- PDCD1 (programmed cell death 1): autoimmune disease with susceptibility to mycobacterium tuberculosis (OMIM:621004, 1/1)

Further genes annotated to more specific terms (4):
CD4, FLT3LG, ICOSLG, RHOH

Phenotype: Verrucae
Warts, benign growths on the skin or mucous membranes that cause cosmetic problems as well as pain and discomfort. Warts most often occur on the hands, feet, and genital areas.
Identifier: HP:0200043
Synonyms: Warts
Parent terms: is a Papilloma
Child terms with annotated genes: Disseminated cutaneous warts (5); Genital warts (2); Verruca plana (1)
